regulation of prostaglandin biosynthetic process
Macaca mulatta, Gene Ontology annotations

Any process that modulates the frequency, rate or extent of the chemical reactions and pathways resulting in the formation of prostaglandin.

Identifier: GO:0031392
Synonyms: regulation of prostaglandin anabolism; regulation of prostaglandin biosynthesis; regulation of prostaglandin formation; regulation of prostaglandin synthesis
Parent terms: is a regulation of unsaturated fatty acid biosynthetic process
Regulates: regulates prostaglandin biosynthetic process
Child terms with annotated genes: negative regulation of prostaglandin biosynthetic process (2); positive regulation of prostaglandin biosynthetic process (5)
Aspect: biological process
Evidence codes: IEA electronic annotation

Genes annotated directly (1):
- FABP5 (fatty acid binding protein 5): involved in, IEA

Further genes annotated to more specific terms (7):
PLA2G3, SIRT1, PIBF1, CD74, PTGS2, PLAA, IL1B
